GO term: regulation of transcription by RNA polymerase II
Species: Xenopus laevis
Database: Gene Ontology annotations
Description: Any process that modulates the frequency, rate or extent of transcription mediated by RNA polymerase II.
Identifier: GO:0006357
Synonyms: regulation of transcription from Pol II promoter; regulation of transcription from RNA polymerase II promoter
Parent terms: is a regulation of DNA-templated transcription
Regulates: regulates transcription by RNA polymerase II
Child terms with annotated genes: negative regulation of transcription by RNA polymerase II (179); positive regulation of transcription by RNA polymerase II (205); regulation of transcription initiation by RNA polymerase II (2); regulation of snRNA transcription by RNA polymerase II (3)
Aspect: biological process
Further genes annotated only to more specific terms: 337
Evidence codes: IDA direct assay; IEA electronic annotation; IMP mutant phenotype; ISS sequence or structural similarity

Genes annotated directly (8):
- ascl1.L (achaete-scute family bHLH transcription factor 1 L homeolog): acts upstream of or within, IEA; ISS
- dmrt1.L (doublesex and mab-3 related transcription factor 1 L homeolog): acts upstream of or within, IDA PMID:20573695
- ilf3.S (interleukin enhancer binding factor 3 S homeolog): acts upstream of or within, IDA PMID:18636753
- med26.L (mediator complex subunit 26 L homeolog): acts upstream of or within, IEA; ISS
- rfx2.S (regulatory factor X2 S homeolog): acts upstream of or within, IDA PMID:24424412
- wt1.L (WT1 transcription factor L homeolog): acts upstream of or within, IMP PMID:16818449; IEA
- wt1.S (WT1 transcription factor S homeolog): acts upstream of or within, IMP PMID:16818449
- zyx.S (zyxin S homeolog): acts upstream of or within, IMP PMID:18297730

Genes annotated directly: acts upstream of or within, IEA (284):
arid3a.L, arid3a.S, arid3b.L, arid3b.S, ascl1.S, ascl2.L, ascl2.S, atf3.L, atf3.S, batf.L, batf.S, batf3.L, batf3.S, bcl11a.L, bcl11a.S, bcl11b.L, bcl11b.S, bptf.L, bptf.S, ccnc.L, ccnh.L, ccnk.L, ccnk.S, ccnl1.L, ccnl1.S,
ccnl2.L, ccnl2.S, ccnq.S, ccnt1.L, ccnt1.S, ccnt2.L, ccnt2.S, cdx1.L, cdx1.S, cdx2.L, cdx2.S, cdx4.L, cdx4.S, ctr9.L, ctr9.S, dbp.S, deaf1.L, e2f1.L, e2f1.S, e2f3.L, e2f3.S, e2f4.L, e2f4.S, e2f5.L, e2f5.S,
e2f6.L, e2f6.S, e2f7.L, e2f7.S, e2f8.L, ehf.S, elf1.L, elf1.S, elf2.L, elf2.S, elf3.L, elf3.S, elf5.L, elf5.S, elf5l.L, elk1.L, elk1.S, elk3.L, elk3.S, elk4.L, elk4.S, epc1.S, epc2.L, epc2.S, erf.S,
erfl.L, erfl.S, erg.L, erg.S, ets1.L, ets1.S, ets2.L, ets2.S, etv1.S, etv2.L, etv2.S, etv3.L, etv3.S, etv4.L, etv6.L, etv6.S, fli1.L, fli1.S, fli1b.L, fli1b.S, fos.L, fos.S, fosb.L, fosb.S, fosl1.L,
fosl1.S, fosl2.L, fosl2.S, gabpa.L, gabpa.S, gata1.L, gata1.S, gata2.L, gata3.L, gata3.S, gata4.L, gata4.S, gata5.L, gata5.S, gata6.L, gata6.S, gli1.L, gli1.S, gli2.L, gli2.S, gli3.L, gli3.S, glis2.L, glis2.S, glis3.L,
glis3.S, grhl1.L, grhl1.S, grhl2.L, grhl2.S, grhl3.L, grhl3.S, hbox10.S, hesx1.L, hesx1.S, hinfp.L, hlf.L, hlf.S, hnf1a.L, hnf1a.S, hnf1b.L, hnf1b.S, hoxa1.L, hoxa1.S, hoxb1.L, hoxb1.S, hoxd1.L, hoxd1.S, id2.L, id2.S,
irf1.L, irf1.S, irf2.L, irf2.S, irf7.L, kti12.L, med10.L, med10.S, med11.S, med12.L, med13.L, med13.S, med13l.L, med13l.S, med14.L, med17.L, med18.L, med18.S, med20.S, med22.L, med22.S, med26.S, med4.L, med4.S, med6.L,
med7.L, med7.S, med8.L, med8.S, med9.L, med9.S, nck1.L, nck1.S, nck2.L, nck2.S, nfe2.L, nfe2.S, nfe2l1.L, nfe2l1.S, nfe2l2.L, nfe2l2.S, nfe2l3.L, nfe2l3.S, nhlh1.L, nhlh1.S, notch1.L, notch1.S, nr3c1.L, nr3c1.S, nrf1.L,
nrf1.S, nrip1.L, nrip1.S, pou3f1.L, pou3f2.L, pou3f2.S, pou3f3.S, pou3f4.L, ppard.S, rb1.S, rbl1.L, rbl1.S, rbl2.L, rbpj.L, rbpj.S, satb1.L, satb1.S, satb2.S, scrt1.S, spdef.S, spi1.L, spi1.S, spib.L, spib.S, spic.S,
sra1.S, stox1.L, stox1.S, stox2.L, stox2.S, supt3h.L, supt5h.S, tada2a.L, tada2b.L, tada2b.S, taf4.L, taf4.S, taf4b.S, tal1.L, tal1.S, tcf7.S, tcf7l1.L, tcf7l1.S, tcf7l2.L, tef.S, tfcp2.L, tfcp2l1.L, tfcp2l1.S, tsc22d1.L, tsc22d1.S,
tsc22d2.L, tsc22d2.S, tsc22d3.L, tsc22d3.S, ubp1.L, ubp1.S, zbtb46.L, zbtb46.S, zbtb47.L, zbtb47.S, zbtb49.L, zfhx3.L, zfhx3.S, zfp91.L, zfp91.S, zfpm1.L, zfpm1.S, zfpm2.L, zic1.L, zic1.S, zic2.L, zic2.S, zic3.L, zic4.L, zic4.S,
zic5.L, zic5.S, znf143.L, znf143.S, znf362.S, znf652.L, znf652.S, znf653.L, znf653.S

Genes annotated directly: acts upstream of or within, ISS (12):
foxe1.L, mapk14.S, pparg.L, ilf3.L, elp3.L, smarcal1.L, tfap2b.L, foxo3.L, elp4.S, atoh7.L, atoh7.S, stat3.L
